Organism: Homo sapiens
Source: Enrichr library Azimuth 2023
Set type: marker genes of a cell type
Resource: https://azimuth.hubmapconsortium.org/

Genes (9):
- AQP1 (aquaporin 1 (Colton blood group))
- CLDN5 (claudin 5)
- EGFL7 (EGF like domain multiple 7)
- FCN3 (ficolin 3)
- GNG11 (G protein subunit gamma 11)
- IFI27 (interferon alpha inducible protein 27)
- SPARCL1 (SPARC like 1)
- TM4SF1 (transmembrane 4 L six family member 1)
- VWF (von Willebrand factor)

Gene list: Lung V2 (HLCA)-ann Finest level-EC General Capillary
